microRNA set: GO0005827 polar microtubule
Species: Homo sapiens
Database: miEAA, miRWalk GO mature

microRNAs (14):
- hsa-let-7b-5p
- hsa-miR-10a-5p
- hsa-miR-1229-3p
- hsa-miR-130b-3p
- hsa-miR-148b-3p
- hsa-miR-187-3p
- hsa-miR-18a-3p
- hsa-miR-192-5p
- hsa-miR-19b-3p
- hsa-miR-215-5p
- hsa-miR-26a-5p
- hsa-miR-26b-5p
- hsa-miR-324-3p
- hsa-miR-99a-5p
